Organism: Drosophila melanogaster
Source: Gene Ontology annotations
Aspect: cellular component
Evidence codes: IDA direct assay

Genes annotated directly (1):
- blow (blown fuse): located in, IDA PMID:21571220

GO term: podosome
An actin-rich adhesion structure characterized by formation upon cell substrate contact and localization at the substrate-attached part of the cell, contain an F-actin-rich core surrounded by a ring structure containing proteins such as vinculin and talin, and have a diameter of 0.5 mm.
Identifier: GO:0002102
Parent terms: is a actin-based cell projection
